Disease: X-linked cardiac valvular dysplasia
Species: Drosophila melanogaster
Database: Alliance of Genome Resources disease annotations
Description: A heart valve disease characterized by multivalvular dysplasia and regurgitation with more severe phenotypes in hemizygous males compared to heterozygous females that has material basis in mutation in the FLNA gene on chromosome Xq28.
Identifier: DOID:0111765
Synonyms: congenital valvular heart disease; CVD1; CVDPX; Dystrophie valvulaire associee a FLNA; EDS 5; EDS5
Parent terms: is a X-linked monogenic disease; is a Ehlers-Danlos syndrome; is a congenital heart disease; is a Myxoma; is a mitral valve prolapse
Evidence codes: IEA electronic annotation

Associated genes (1):
- cher (cheerio): implicated via orthology, IEA based on FLNA (Hsa)
